Primary Sclerosing Cholangitis
Homo sapiens, Harmonizome dataset DisGeNET Gene-Disease Associations

Link: https://www.disgenet.org/browser/0/1/0/C0566602
Set type: disease
Association: gene-disease associations curated from genetic association studies
Measurement: genetic association by data aggregation from genome-wide association and other genetic association studies

Genes (250):
PHLDB1, CXCL8, MGLL, AOC3, PPARA, CFLAR, MS4A1, UBASH3A, NR1I2, DEFB4A, TNF, PTGS2, HLA-DRB5, PYCARD, B3GAT1, PUS10, MME, CD40LG, LOC102724023, KRT20, CX3CR1, HLA-DPB1, NOS2, MMEL1, HDAC7,
JAM3, MICA, FBN2, GSTT1, CCR9, EGFR, IL2, NOD2, HLA-DQA1, CTHRC1, KCNH8, HLA-DRB1, ADGRB3, HAMP, AREG, GCLC, CASP3, IL6, GPT, HES1, ELK1, WDR11, AKT1, ANXA2, PDZK1,
IL12A, HIF1A, CD14, ATXN2, MET, ARSA, TCF4, MT-CO2, ABCB1, CFB, NANOS2, KLRK1, UBE2Z, CCR2, XPR1, FUT3, IL2RA, PDZD2, SOD2, DDR2, GABPA, FOXP3, S100A12, MCL1, CD47,
CEACAM5, LSS, IL15, AIMP2, VIM, HLA-C, POLR2G, ARID1A, NFE2L2, PSG2, GCLM, AIRE, MAPK3, NOTCH3, NR3C1, RNF19A, SLC17A5, FUT2, CD274, ICAM1, HSPB3, GRAP2, KLRC4-KLRK1, FOXO1, CCL25,
BSN, HP, HLA-DRB3, DNASE1, BTG3, NOL3, ABCA4, STAT4, MMP14, HLA-DOA, ALB, NCAM1, CD226, IL23A, MADCAM1, KIF12, AGBL2, AHSA1, CHRM3, SLC10A2, ISG20, FGF19, JAG1, IL1B, KCNH4,
NEUROG3, BCL2L11, RMI2, HCLS1, DCT, IL10, DEFB104A, RSPO3, F3, NRAS, ORM2, DEFB1, S100A8, TXNIP, FOXO3, SIK2, MICB, PTGES, BCL2, IL1RN, CCBE1, SARNP, TLR4, IL22, ACAD8,
LGALS3BP, STS, RETN, ABCB11, ABCD1, NOD1, CUZD1, PAEP, GGTLC1, TNFSF10, CEACAM7, TNFRSF25, CD68, RLN2, GPR35, LOC102724197, MMP2, GATD3, TLR9, DEFB4B, ERBB2, HLA-A, NEIL1, FBL, CCL20,
INSRR, PNPLA3, IL13, ENTPD1, BCL2L1, TXN, AICDA, HLA-B, CFTR, AGA, CRK, CCL21, MST1, ICOS, ETS1, MMP1, MAPK1, ABCB4, IL17A, PRKD2, PTK2B, MMP3, TBC1D9, SRY, NLRP3,
DDC, KMT2A, DLG5, GP2, RBM45, MPO, HLA-DQB1, TXN2, NR1H4, USE1, PIK3CD, CTNNB1, MEFV, TXNRD1, CTLA4, SULT2A1, MMP9, KMT2B, MAPK14, SH2B3, SLC26A3, RIC8B, CEACAM3, BLTP1, GPBAR1,
C3, SPTBN1, MEN1, IFNG, POLDIP2, DEFB104B, NOTCH1, LOXL2, IL1A, DLAT, CDKN2A, IL21, CD28, SPP1, AFP, WWC1, BCL3, CCR5, TM6SF2, SOCS1, NHERF1, SDC1, TFF3, TP53, VDR
